GO term: ABC-type xenobiotic transporter activity
Species: Drosophila melanogaster
Database: Gene Ontology annotations
Description: Catalysis of the reaction: ATP + H2O + xenobiotic(in) = ADP + phosphate + xenobiotic(out).
Identifier: GO:0008559
Synonyms: ATP-dependent xenobiotic transmembrane transporter activity; xenobiotic transmembrane transporting ATPase activity
Parent terms: is a xenobiotic transmembrane transporter activity; is a ABC-type transporter activity
Aspect: molecular function
Evidence codes: IBA biological aspect of ancestor; IDA direct assay; IEA electronic annotation; ISS sequence or structural similarity

Genes annotated directly (5):
- Mdr49 (Multi drug resistance 49): enables, IEA; ISS
- Mdr65 (Multi drug resistance 65): enables, IDA PMID:19295159; IEA
- CG7806 (uncharacterized protein): enables, IBA
- Mdr50 (Multi drug resistance 50): enables, IEA; ISS
- CG10226 (uncharacterized protein): enables, ISS
